Organism: Mus musculus
Source: miEAA, MNDR mature

microRNAs (2):
- mmu-miR-203-3p
- mmu-miR-21a-5p

microRNA set: skin cancer
